# cytoplasmic vesicle membrane

Organism: Rattus norvegicus
Source: Gene Ontology annotations
Aspect: cellular component
Further genes annotated only to more specific terms: 829
Evidence codes: EXP inferred from experiment; IBA biological aspect of ancestor; IDA direct assay; IEA electronic annotation; ISO sequence orthology; ISS sequence or structural similarity; TAS traceable author statement

The lipid bilayer surrounding a cytoplasmic vesicle.

Genes annotated directly (21):
- Aqp2 (aquaporin 2): located in, EXP PMID:19794145; IEA; ISO
- Aqp6 (aquaporin 6): is active in, IBA | located in, IDA PMID:10318966; EXP PMID:10647010; IEA
- Gde1 (glycerophosphodiester phosphodiesterase 1): located in, EXP PMID:12576545; IEA
- Nsg1 (neuronal vesicle trafficking associated 1): located in, EXP PMID:9461575; IEA
- Pacsin2 (protein kinase C and casein kinase substrate in neurons 2): located in, EXP PMID:10704453; IEA
- Rab13 (RAB13, member RAS oncogene family): located in, TAS; ISS; IEA; ISO
- Rab14 (RAB14, member RAS oncogene family): located in, TAS
- Rab8a (RAB8A, member RAS oncogene family): located in, TAS
- Scnn1b (sodium channel epithelial 1 subunit beta): located in, EXP PMID:11352848; EXP PMID:11773057; IEA
- Slc2a8 (solute carrier family 2 member 8): located in, EXP PMID:10671487; IEA
- Smagp (small cell adhesion glycoprotein): located in, EXP PMID:15986429; IEA; ISO
- Snca (synuclein alpha): located in, IDA PMID:11943812
- Spire1 (spire-type actin nucleation factor 1): is active in, IBA | located in, IEA; ISO
- Spire2 (spire-type actin nucleation factor 2): is active in, IBA | located in, IEA; ISO
- Syngr2 (synaptogyrin 2): located in, EXP PMID:12928441; EXP PMID:26071524; IEA
- Th (tyrosine hydroxylase): located in, IDA PMID:11943812
- Tmem67 (transmembrane protein 67): located in, IDA PMID:19815549; ISO
- Trarg1 (trafficking regulator of GLUT4 (SLC2A4) 1): is active in, IBA | located in, IDA PMID:26240143; ISS; ISO
- Trpm2 (transient receptor potential cation channel, subfamily M, member 2): located in, ISS; ISO
- Vopp1 (VOPP1 WW domain binding protein): located in, IEA; ISS; ISO
- Zdhhc20 (zDHHC palmitoyltransferase 20): is active in, IEA; ISO

Genes annotated directly: located in, IEA; ISO (26):
- Clip1 (CAP-GLY domain containing linker protein 1)
- Pde6d (phosphodiesterase 6D)
- Entpd7 (ectonucleoside triphosphate diphosphohydrolase 7)
- Fer1l5 (fer-1-like family member 5)
- Slc12a2 (solute carrier family 12 member 2)
- C2cd5 (C2 calcium-dependent domain containing 5)
- Snx9 (sorting nexin 9)
- Mreg (melanoregulin)
- Slc75a1 (solute carrier family 75 member 1)
- Flrt1 (fibronectin leucine rich transmembrane protein 1)
- Appbp2 (amyloid beta precursor protein binding protein 2)
- Abca13 (ATP binding cassette subfamily A member 13)
- Ap1g2 (adaptor related protein complex 1 subunit gamma 2)
- Myof (myoferlin)
- Ankrd27 (ankyrin repeat domain 27)
- Sorcs2 (sortilin-related VPS10 domain containing receptor 2)
- Vamp5 (vesicle-associated membrane protein 5)
- Snx18 (sorting nexin 18)
- Dysf (dysferlin)
- Scamp1 (secretory carrier membrane protein 1)
- Zdhhc13 (zDHHC palmitoyltransferase 13)
- Snx19 (sorting nexin 19)
- Ece2 (endothelin-converting enzyme 2)
- Marchf8 (membrane associated ring-CH-type finger 8)
- Fzd6 (frizzled class receptor 6)
- Fmn2 (formin 2)

Genes annotated directly: located in, ISS; IEA; ISO (34):
Grin2a, Cyb561d2, Slc2a4, Aqp5, Rab21, Snx17, Lamp3, Rab11a, Trim72, Rab9a, Gbp2, Kcnj4, Gper1, Wls, Kcnq1, Ncstn, Iyd, Nsg2, Lamp5, Sh3bp5, Aqp11, Syt11, Gabarapl1, Abca3, Zdhhc17,
Aqp7, Slc39a13, Abcg4, Trpm7, Bace1, Mpeg1, Nde1, Slc30a1, Anxa1

Genes annotated directly: located in, IEA (62):
- Abca12 (ATP binding cassette subfamily A member 12)
- Agtrap (angiotensin II receptor-associated protein)
- Ap1s1 (adaptor related protein complex 1 subunit sigma 1)
- Ap1s2 (adaptor related protein complex 1 subunit sigma 2)
- Ap1s3 (adaptor related protein complex 1 subunit sigma 3)
- Ap3m1 (adaptor related protein complex 3 subunit mu 1)
- Ap3m2 (adaptor related protein complex 3 subunit mu 2)
- Ap3s1 (adaptor related protein complex 3 subunit sigma 1)
- Ap3s2 (adaptor related protein complex 3 subunit sigma 2)
- Appl2 (adaptor protein, phosphotyrosine interacting with PH domain and leucine zipper 2)
- Arhgap21 (Rho GTPase activating protein 21)
- Atp6ap1 (ATPase H+ transporting accessory protein 1)
- Atp6ap1l (ATPase H+ transporting accessory protein 1 like)
- Avpr1a (arginine vasopressin receptor 1A)
- Cadps2 (calcium dependent secretion activator 2)
- Caly (calcyon neuron-specific vesicular protein)
- Camkv (CaM kinase-like vesicle-associated)
- Clta (clathrin, light chain A)
- Cltb (clathrin, light chain B)
- Cltc (clathrin heavy chain)
- Disp3 (dispatched RND transporter family member 3)
- Dtnbp1 (dystrobrevin binding protein 1)
- ENSRNOG00000062839
- Entpd4 (ectonucleoside triphosphate diphosphohydrolase 4)
- Gabra1 (gamma-aminobutyric acid type A receptor subunit alpha 1)
- Gabra2 (gamma-aminobutyric acid type A receptor subunit alpha 2)
- Gabrb2 (gamma-aminobutyric acid type A receptor subunit beta 2)
- Gabrb3 (gamma-aminobutyric acid type A receptor subunit beta 3)
- Gabrg2 (gamma-aminobutyric acid type A receptor subunit gamma 2)
- Jmy (junction mediating and regulatory protein, p53 cofactor)
- Kifc3 (kinesin family member C3)
- Lamp1 (lysosome associated membrane protein 1)
- Marchf1 (membrane associated ring-CH-type finger 1)
- Marchf11 (membrane associated ring-CH-type finger 11)
- Marchf3 (membrane associated ring-CH-type finger 3)
- Pacsin1 (protein kinase C and casein kinase substrate in neurons 1)
- Pigr (polymeric immunoglobulin receptor)
- Rab10 (RAB10, member RAS oncogene family)
- Rab39a (RAB39A, member RAS oncogene family)
- Rap2b (RAP2B, member of RAS oncogene family)
- Rhbg (Rh family B glycoprotein)
- Sh3kbp1 (SH3 domain-containing kinase-binding protein 1)
- Slc11a1 (solute carrier family 11 member 1)
- Slc11a2 (solute carrier family 11 member 2)
- Snx15 (sorting nexin 15)
- Snx22 (sorting nexin 22)
- Snx24 (sorting nexin 24)
- Snx33 (sorting nexin 33)
- Snx5 (sorting nexin 5)
- Stxbp5 (syntaxin binding protein 5)
- Syt4 (synaptotagmin 4)
- Taok2 (TAO kinase 2)
- Tbc1d24 (TBC1 domain family, member 24)
- Tmed2 (transmembrane p24 trafficking protein 2)
- Tnk2 (tyrosine kinase, non-receptor, 2)
- Tor1a (torsin family 1, member A)
- Tyrp1 (tyrosinase-related protein 1)
- Vamp1 (vesicle-associated membrane protein 1)
- Vamp4 (vesicle-associated membrane protein 4)
- Vamp8 (vesicle-associated membrane protein 8)
- Ykt6 (YKT6 vesicular SNARE protein)
- Zpld1 (zona pellucida-like domain containing 1)

Genes annotated directly: located in, ISS; IEA (4):
Nmnat2 Gpr18 Clic4 Tmem184a

Genes annotated directly: located in, ISO (23):
- Gbp7 (guanylate binding protein 7)
- Gprc5a (G protein-coupled receptor, class C, group 5, member A)
- Sort1 (sortilin 1)
- Rnf144a (ring finger protein 144A)
- Vamp2 (vesicle-associated membrane protein 2)
- Slc31a2 (solute carrier family 31 member 2)
- Ahnak2 (AHNAK nucleoprotein 2)
- Mcoln1 (mucolipin TRP cation channel 1)
- Dse (dermatan sulfate epimerase)
- Slc30a3 (solute carrier family 30 member 3)
- B4galnt2 (beta-1,4-N-acetyl-galactosaminyl transferase 2)
- Ulk1 (unc-51 like autophagy activating kinase 1)
- Htt (huntingtin)
- Malrd1 (MAM and LDL receptor class A domain containing 1)
- Lnpep (leucyl and cystinyl aminopeptidase)
- Slc26a6 (solute carrier family 26 member 6)
- Sgsm1 (small G protein signaling modulator 1)
- Slc30a2 (solute carrier family 30 member 2)
- Gbp1 (guanylate binding protein 1)
- Znrf2 (zinc and ring finger 2)
- Gbp5 (guanylate binding protein 5)
- Myo1c (myosin 1C)
- Whamm (WASP homolog associated with actin, golgi membranes and microtubules)

Identifier: GO:0030659
Parent terms: is a vesicle membrane; part of cytoplasmic vesicle
Child terms with annotated genes: inner acrosomal membrane (8); outer acrosomal membrane (7); endosome membrane (495); transport vesicle membrane (264); Golgi-associated vesicle membrane (51); coated vesicle membrane (116); endocytic vesicle membrane (110); secretory granule membrane (108); pigment granule membrane (22); rod photoreceptor disc membrane (6); endosomal intralumenal vesicle membrane (1); STING complex (1)
